Organism: Homo sapiens
Source: miEAA, NPInter mature

microRNAs (3):
hsa-miR-29a-3p, hsa-miR-29b-2-5p, hsa-miR-29c-3p

microRNA set: BZW2
